Organism: Homo sapiens
Source: Enrichr library Rare Diseases AutoRIF Gene Lists
Set type: genes associated with a disease
Resource: https://amp.pharm.mssm.edu/geneshot/

Genes (36):
- RELN (reelin)
- RHO (rhodopsin)
- GLRA1 (glycine receptor alpha 1)
- VIM (vimentin)
- KCTD17 (potassium channel tetramerization domain containing 17)
- CACNA1B (calcium voltage-gated channel subunit alpha1 B)
- PLA2G6 (phospholipase A2 group VI)
- GPI (glucose-6-phosphate isomerase)
- DRD2 (dopamine receptor D2)
- TBP (TATA-box binding protein)
- THAP1 (THAP domain containing 1)
- CD63 (CD63 molecule)
- PRRT2 (proline rich transmembrane protein 2)
- SGCG (sarcoglycan gamma)
- RAN (RAN, member RAS oncogene family)
- CIC (capicua transcriptional repressor)
- TLE5 (TLE family member 5, transcriptional modulator)
- NKX2-1 (NK2 homeobox 1)
- SPR (sepiapterin reductase)
- DBH (dopamine beta-hydroxylase)
- HP (haptoglobin)
- LOX (lysyl oxidase)
- PRKN (parkin RBR E3 ubiquitin protein ligase)
- CAST (calpastatin)
- ANO3 (anoctamin 3)
- ADCY5 (adenylate cyclase 5)
- TOR1A (torsin family 1 member A)
- GCH1 (GTP cyclohydrolase 1)
- SETX (senataxin)
- SGCE (sarcoglycan epsilon)
- SGCZ (sarcoglycan zeta)
- CAV2 (caveolin 2)
- SLC6A5 (solute carrier family 6 member 5)
- POLE (DNA polymerase epsilon, catalytic subunit)
- GLRB (glycine receptor beta)
- SLC2A1 (solute carrier family 2 member 1)

Gene set: Dystonia 11
